# abnormal urine osmolality

Organism: Mus musculus
Source: Mouse Genome Informatics, Mammalian Phenotype annotations of single-gene genotypes

changes in the amount of ions in the urine compared to the normal state

Genes whose perturbation gives this phenotype (5):
- Umod (uromodulin): Umod<tm1Kuma>/Umod<tm1Kuma> PMID:15522986
- Ppp3ca (protein phosphatase 3, catalytic subunit, alpha isoform): Ppp3ca<tm1Jse>/Ppp3ca<+> PMID:16735444
- Ace (angiotensin I converting enzyme): Ace<tm9Keb>/Ace<tm9Keb> PMID:21115616
- Ptger3 (prostaglandin E receptor 3 (subtype EP3)): Ptger3<tm1Cof>/Ptger3<tm1Cof> PMID:9843913
- Aqp2 (aquaporin 2): Aqp2<tm1(cre)Blyg>/Aqp2<tm1(cre)Blyg> PMID:17229678

Further genes annotated to more specific terms (59):
Gnas, Tfap2b, Grn, Slc2a9, Wwtr1, Aplnr, Aqp3, Cln3, Slc14a1, Slc5a2, Nlrp6, Aqp11, Slc4a1, Akap11, Npr3, Kctd1, Kcnj1, Slc14a2, Pla2g4a, Tgfb1, Avpr2, Scarb2, Adcy6, Vamp8, Sctr,
Slc26a7, Gpr4, Slc4a11, Atp6v1b1, Clcnka, Aqp4, Ptger1, Bsnd, Ift88, Col4a1, Sirt1, Mmp17, Clcnkb, Cldn2, Lin7c, Cltrn, Agtr1a, Abcg2, Slc12a1, Cyp11b2, Ren1, Cd63, Nedd4l, Aqp1, Slc38a2,
Slc4a4, Akr1b1, Agt, Uox, Mas1, Fermt1, Stub1, Mpv17, Avp

Identifier: MP:0002987
Synonyms: abnormal urine osmolarity
Parent terms: is a abnormal urine homeostasis
Child terms with annotated genes: decreased urine osmolality (53); increased urine osmolality (13)
